GO term: filopodium membrane
Species: Macaca mulatta
Database: Gene Ontology annotations
Description: The portion of the plasma membrane surrounding a filopodium.
Identifier: GO:0031527
Parent terms: is a cell projection membrane; part of filopodium
Aspect: cellular component
Evidence codes: IEA electronic annotation

Genes annotated directly: located in, IEA (16):
- ANTXR1 (ANTXR cell adhesion molecule 1)
- ARF6 (ADP ribosylation factor 6)
- DMD (dystrophin)
- FZD9 (frizzled class receptor 9)
- GAP43 (growth associated protein 43)
- ITGA3 (integrin subunit alpha 3)
- ITGAV (integrin subunit alpha V)
- ITGB3 (integrin subunit beta 3)
- MYO10 (myosin X)
- PALM (paralemmin)
- PDPN (podoplanin)
- SYNE2 (spectrin repeat containing nuclear envelope protein 2)
- TBC1D10C (TBC1 domain family member 10C)
- TTYH1 (tweety family member 1)
- UTRN (utrophin)
- VASP (vasodilator stimulated phosphoprotein)
